Disease: autism spectrum disorder
Species: Rattus norvegicus
Database: Alliance of Genome Resources disease annotations
Description: A pervasive developmental disorder that is a spectrum of psychological conditions. The disease has symptom widespread abnormalities of social interactions and communication, has symptom severely restricted interests and has symptom highly repetitive behavior.
Identifier: DOID:0060041
Synonyms: ASD; Autism Spectrum Disorders
Parent terms: is a pervasive developmental disorder
Child terms with annotated genes: Asperger syndrome (2); intellectual developmental disorder with autistic features and language delay, with or without seizures (2); autistic disorder (103)
Evidence codes: IDA direct assay; IEA electronic annotation; IEP expression pattern; IMP mutant phenotype

Associated genes (218):
- Chrnb2: implicated via orthology, IEA based on Chrnb2 (Mmu)
- Tcf20: implicated via orthology, IEA based on Tcf20 (Mmu)
- Htr2a: implicated via orthology, IEA based on 5-HT2B (Dme)
- Cadm2: implicated via orthology, IEA based on CADM2 (Hsa)
- Kdm2a: implicated via orthology, IEA based on KDM2A (Hsa)
- Crebbp (CREB binding lysine acetyltransferase): implicated via orthology, IEA based on Crebbp (Mmu)
- Scamp2: implicated via orthology, IEA based on Scamp (Dme)
- Shank3 (SH3 and multiple ankyrin repeat domains 3): implicated via orthology, IEA based on Shank3 (Mmu), shank3b (Dre), shn-1 (Cel)
- Taok1: implicated via orthology, IEA based on Tao (Dme)
- Ctnnd1: implicated via orthology, IEA based on p120ctn (Dme)
- Nrp2: implicated via orthology, IEA based on Nrp2 (Mmu)
- Zfp280d: implicated via orthology, IEA based on row (Dme)
- Kdm5d: implicated via orthology, IEA based on Kdm5 (Dme)
- Prex1: implicated via orthology, IEA based on Prex1 (Mmu)
- Spta1: implicated via orthology, IEA based on α-Spec (Dme)
- Cask: implicated via orthology, IEA based on CASK (Dme), lin-2 (Cel)
- Lamc3: implicated via orthology, IEA based on LanB2 (Dme)
- Rims2: implicated via orthology, IEA based on Rim (Dme)
- Scgn: implicated via orthology, IEA based on scgn (Dre)
- Naa15: implicated via orthology, IEA based on NAT1 (Sce)
- Cul3: implicated via orthology, IEA based on Cul3 (Dme)
- Ext1: implicated via orthology, IEA based on Ext1 (Mmu)
- Eif4e1b: implicated via orthology, IEA based on CDC33 (Sce)
- Cntnap5a: implicated via orthology, IEA based on Nrx-IV (Dme)
- Agap3: implicated via orthology, IEA based on CenG1A (Dme)
- Tbx1: implicated via orthology, IEA based on Tbx1 (Mmu), org-1 (Dme)
- Denr: implicated via orthology, IEA based on TMA22 (Sce)
- Aldh1l1: implicated via orthology, IEA based on ALDH1L1 (Hsa)
- Abca3: implicated via orthology, IEA based on Abca3 (Dme)
- Fxr1: implicated via orthology, IEA based on Fmr1 (Dme)
- Aldh1a1: implicated via orthology, IEA based on alh-1 (Cel)
- Chd2: implicated via orthology, IEA based on Chd1 (Dme)
- Sh3rf2 (SH3 domain containing ring finger 2): implicated via orthology, IEA based on Sh3rf2 (Mmu)
- Kdm5a: implicated via orthology, IEA based on Kdm5 (Dme)
- Htr2c: implicated via orthology, IEA based on 5-HT2B (Dme)
- Dlg2: implicated via orthology, IEA based on dlg1 (Dme)
- Srsf11: marker via orthology, IEA based on SRSF11 (Hsa)
- Nrcam (neuronal cell adhesion molecule): implicated via orthology, IEA based on Nrcam (Mmu)
- Arid1b (AT-rich interaction domain 1B): implicated via orthology, IEA based on Arid1b (Mmu)
- Scamp4 (secretory carrier membrane protein 4): implicated via orthology, IEA based on Scamp (Dme)
- Camk2a: implicated via orthology, IEA based on Camk2a (Mmu)
- Dlg1: implicated via orthology, IEA based on dlg1 (Dme)
- Aldh1b1: implicated via orthology, IEA based on alh-1 (Cel)
- Chd8: implicated via orthology, IEA based on Chd8 (Mmu), kis (Dme)
- Ndst1: implicated via orthology, IEA based on sfl (Dme)
- Pdgfrb: implicated via orthology, IEA based on Pdgfrb (Mmu)
- Itpr3: implicated via orthology, IEA based on Itpr3 (Mmu)
- Nlgn3: implicated, IMP (Nlgn3<em1Sage>) PMID:24773431; IMP (Nlgn3<em1Sage>) PMID:28958035; IMP PMID:24773431; 1 more | implicated via orthology, IEA based on Nlg1 (Dme), Nlg2 (Dme), Nlg3 (Dme), Nlg4 (Dme), Nlgn3 (Mmu),
- Dnm2: implicated via orthology, IEA based on shi (Dme)
- Trpc5: implicated via orthology, IEA based on Trpγ (Dme)
- Tmprss9 (transmembrane serine protease 9): implicated via orthology, IEA based on Tmprss9 (Mmu)
- Abca17: implicated via orthology, IEA based on Abca3 (Dme)
- Vdr: implicated via orthology, IEA based on VDR (Hsa)
- Nlgn2: implicated via orthology, IEA based on Nlg1 (Dme), Nlg2 (Dme), Nlg3 (Dme), nlg-1 (Cel)
- Cntnap1: implicated via orthology, IEA based on Nrx-IV (Dme)
- Wdfy3: implicated via orthology, IEA based on Wdfy3 (Mmu), bchs (Dme)
- Ctnnb1: implicated via orthology, IEA based on Ctnnb1 (Mmu)
- Dyrk1a (dual specificity tyrosine phosphorylation regulated kinase 1A): implicated via orthology, IEA based on DYRK1A (Hsa), dyrk1aa (Dre)
- Naa16: implicated via orthology, IEA based on NAT1 (Sce)
- Shank1: implicated via orthology, IEA based on shn-1 (Cel)
- Tshz3: implicated via orthology, IEA based on Tshz3 (Mmu)
- Chd7: implicated via orthology, IEA based on kis (Dme)
- Eif4e: implicated via orthology, IEA based on CDC33 (Sce), Eif4e (Mmu)
- Maoa: implicated via orthology, IEA based on MAOA (Hsa)
- LOC100364335: implicated via orthology, IEA based on Unr (Dme)
- Syn1 (synapsin I): implicated via orthology, IEA based on Syn1 (Mmu)
- Tafa3: implicated via orthology, IEA based on Tafa3 (Mmu)
- Syn2: implicated via orthology, IEA based on Syn2 (Mmu)
- Creb1: implicated, IDA PMID:29218394
- Mef2d: implicated via orthology, IEA based on mef-2 (Cel)
- Hoxa1: implicated via orthology, IEA based on HOXA1 (Hsa)
- Ndst4 (N-deacetylase and N-sulfotransferase 4): implicated via orthology, IEA based on sfl (Dme)
- Fmr1 (fragile X messenger ribonucleoprotein 1): implicated via orthology, IEA based on Fmr1 (Dme), Fmr1 (Mmu), fmr1 (Dre) | implicated, IMP PMID:24773431; IMP (Fmr1<em1Sage>) PMID:24773431
- Foxp2: implicated via orthology, IEA based on FOXP2 (Hsa)
- Avpr1b: implicated via orthology, IEA based on AVPR1B (Hsa)
- Htr2b: implicated via orthology, IEA based on 5-HT2B (Dme)
- Septin4: implicated via orthology, IEA based on Septin4 (Dme)
- Dlg4: implicated via orthology, IEA based on Dlg4 (Mmu), dlg1 (Dme)
- Katnal2: implicated via orthology, IEA based on katnal2 (Dre)
- Frmd5: implicated via orthology, IEA based on Frmd5 (Mmu)
- Shh: marker via orthology, IEA based on SHH (Hsa)
- Lrba: implicated via orthology, IEA based on rg (Dme), sel-2 (Cel)
- Nlgn1: implicated via orthology, IEA based on Nlg1 (Dme), Nlg2 (Dme), Nlg3 (Dme), Nlg4 (Dme), Nlgn1 (Mmu),
- Tph1: implicated via orthology, IEA based on Trhn (Dme)
- Trpc4: implicated via orthology, IEA based on Trpγ (Dme)
- Tbx10: implicated via orthology, IEA based on org-1 (Dme)
- Cntnap4: implicated via orthology, IEA based on Nrx-IV (Dme)
- Mef2c: implicated via orthology, IEA based on mef-2 (Cel)
- Ssbp3: implicated via orthology, IEA based on Ssdp (Dme)
- Pdpk1: implicated via orthology, IEA based on Pdk1 (Dme)
- Scn1a: implicated via orthology, IEA based on Scn1a (Mmu)
- Arhgef10: implicated via orthology, IEA based on Arhgef10 (Mmu)
- Nrxn3: implicated via orthology, IEA based on Nrx-1 (Dme), nrx-1 (Cel)
- Slc6a2: implicated via orthology, IEA based on DAT (Dme)
- En2: implicated via orthology, IEA based on En2 (Mmu)
- Abca16: implicated via orthology, IEA based on Abca3 (Dme)
- Baiap2: implicated via orthology, IEA based on BAIAP2 (Hsa)
- Ash1l: implicated via orthology, IEA based on ash1 (Dme)
- Comt: implicated via orthology, IEA based on COMT (Hsa)
- Usp30 (ubiquitin specific peptidase 30): implicated via orthology, IEA based on USP30 (Hsa)
- Elp2: implicated via orthology, IEA based on Elp2 (Mmu)
- Kmt5c: implicated via orthology, IEA based on Hmt4-20 (Dme)
- Ndst3: implicated via orthology, IEA based on sfl (Dme)
- Abca14: implicated via orthology, IEA based on Abca3 (Dme)
- Kdm5b: implicated via orthology, IEA based on Kdm5 (Dme)
- Cntnap5c (contactin associated protein-like 5C): implicated via orthology, IEA based on Nrx-IV (Dme)
- Nsf (N-ethylmaleimide sensitive factor, vesicle fusing ATPase): implicated via orthology, IEA based on Nsf (Mmu)
- Tph2 (tryptophan hydroxylase 2): implicated via orthology, IEA based on Trhn (Dme)
- Pianp: implicated via orthology, IEA based on Pianp (Mmu)
- Cfl1 (cofilin 1): implicated via orthology, IEA based on tsr (Dme)
- Dnm3: implicated via orthology, IEA based on shi (Dme)
- Ap2s1: implicated via orthology, IEA based on ap2s1 (Dre)
- Taok3: implicated via orthology, IEA based on Tao (Dme)
- Efr3a (EFR3 homolog A): implicated via orthology, IEA based on EFR3 (Sce)
- Septin5: implicated via orthology, IEA based on Septin4 (Dme)
- Nrxn2: implicated via orthology, IEA based on Nrx-1 (Dme), Nrxn2 (Mmu), nrx-1 (Cel)
- Slc9a6: implicated via orthology, IEA based on Nhe3 (Dme)
- Cntnap3: implicated via orthology, IEA based on Nrx-IV (Dme)
- Rims1: implicated via orthology, IEA based on Rim (Dme)
- mt-Nd6: implicated via orthology, IEA based on mt-Nd6 (Mmu)
- Eif4ebp2: implicated via orthology, IEA based on Eif4ebp2 (Mmu)
- Pten: implicated via orthology, IEA based on Pten (Mmu)
- Bckdk: implicated via orthology, IEA based on Bckdk (Mmu)
- Dnm1: implicated via orthology, IEA based on shi (Dme)
- Dlg3: implicated via orthology, IEA based on dlg1 (Dme)
- Mocos: implicated via orthology, IEA based on mocs-1 (Cel)
- Arhgap32: implicated via orthology, IEA based on Arhgap32 (Mmu)
- Cfl2: implicated via orthology, IEA based on tsr (Dme)
- Jakmip1: implicated via orthology, IEA based on Jakmip1 (Mmu)
- Rims3: implicated via orthology, IEA based on Rim (Dme)
- Oprl1: marker via orthology, IEA based on OPRL1 (Hsa)
- Gad1: marker, IEP PMID:27353514
- Scamp1: implicated via orthology, IEA based on Scamp (Dme)
- Gprasp2: implicated via orthology, IEA based on Gprasp2 (Mmu)
- Pak3 (p21 (RAC1) activated kinase 3): implicated via orthology, IEA based on Pak (Dme)
- Rims4 (regulating synaptic membrane exocytosis 4): implicated via orthology, IEA based on Rim (Dme)
- Brinp1: implicated via orthology, IEA based on Brinp1 (Mmu)
- Syn3: implicated via orthology, IEA based on Syn3 (Mmu)
- Aldh1a2: implicated via orthology, IEA based on alh-1 (Cel)
- Slc6a3: implicated via orthology, IEA based on DAT (Dme), SLC6A3 (Hsa)
- Pak2: implicated via orthology, IEA based on Pak (Dme), Pak2 (Mmu)
- Slc9a9: implicated via orthology, IEA based on Nhe3 (Dme), Slc9a9 (Mmu)
- Cntnap2: implicated, IMP (Cntnap2<em1Sage>) PMID:30126973; IMP PMID:30126973 | implicated via orthology, IEA based on CNTNAP2 (Hsa), Cntnap2 (Mmu), Nrx-IV (Dme)
- Mmp9: implicated via orthology, IEA based on MMP9 (Hsa)
- Agap1: implicated via orthology, IEA based on CenG1A (Dme)
- Aldh2: implicated via orthology, IEA based on alh-1 (Cel)
- Tsc1: implicated via orthology, IEA based on Tsc1 (Mmu)
- Dscam: implicated via orthology, IEA based on Dscam1 (Dme)
- Lrfn2: implicated via orthology, IEA based on Lrfn2 (Mmu)
- Gstm1: implicated via orthology, IEA based on Gstm1 (Mmu)
- Mapk1: implicated via orthology, IEA based on Mapk1 (Mmu)
- Lamc1: implicated via orthology, IEA based on LanB2 (Dme)
- Ap2a2: implicated via orthology, IEA based on ap2a1 (Dre)
- Pkp4: implicated via orthology, IEA based on p120ctn (Dme)
- Ssbp2: implicated via orthology, IEA based on Ssdp (Dme)
- Pak1: implicated via orthology, IEA based on Pak (Dme)
- Septin1: implicated via orthology, IEA based on Septin4 (Dme)
- Cyfip1: implicated via orthology, IEA based on CYFIP1 (Hsa) | marker via orthology, IEA based on CYFIP1 (Hsa)
- Gad2: marker, IEP PMID:27353514
- Oprm1: implicated via orthology, IEA based on Oprm1 (Mmu) | marker via orthology, IEA based on OPRM1 (Hsa)
- Tbr1: implicated via orthology, IEA based on Tbr1 (Mmu)
- Wdfy4: implicated via orthology, IEA based on bchs (Dme)
- Dgcr8 (DGCR8 microprocessor complex subunit): implicated via orthology, IEA based on pasha (Dme)
- Nexmif: implicated via orthology, IEA based on Nexmif (Mmu)
- Csde1: implicated via orthology, IEA based on Unr (Dme)
- Prickle1 (prickle planar cell polarity protein 1): implicated via orthology, IEA based on Prickle1 (Mmu)
- Dstn (destrin, actin depolymerizing factor): implicated via orthology, IEA based on tsr (Dme)
- Ndst2: implicated via orthology, IEA based on sfl (Dme)
- Chd9: implicated via orthology, IEA based on kis (Dme)
- Slc7a5 (solute carrier family 7 member 5): implicated via orthology, IEA based on Slc7a5 (Mmu)
- Abca15: implicated via orthology, IEA based on Abca3 (Dme)
- Nbea: implicated via orthology, IEA based on Nbea (Mmu), rg (Dme), sel-2 (Cel)
- Brsk2: implicated via orthology, IEA based on brsk2b (Dre)
- Agap2 (ArfGAP with GTPase domain, ankyrin repeat and PH domain 2): implicated via orthology, IEA based on CenG1A (Dme)
- Bdnf: marker via orthology, IEA based on BDNF (Hsa)
- Nr3c2 (nuclear receptor subfamily 3, group C, member 2): implicated via orthology, IEA based on nr3c2 (Dre)
- Mef2a: implicated via orthology, IEA based on mef-2 (Cel)
- Dlgap4: implicated via orthology, IEA based on Dlgap4 (Mmu)
- Slc25a12 (solute carrier family 25 member 12): marker via orthology, IEA based on SLC25A12 (Hsa)
- Sptan1 (spectrin, alpha, non-erythrocytic 1): implicated via orthology, IEA based on α-Spec (Dme)
- Scn2a: implicated via orthology, IEA based on Scn2a (Mmu)
- Scamp5: implicated via orthology, IEA based on Scamp (Dme)
- Ap2a1: implicated via orthology, IEA based on ap2a1 (Dre)
- Shank2: implicated, IMP PMID:29970986; IMP (Shank2<em13Sage>) PMID:29970986 | implicated via orthology, IEA based on Shank2 (Mmu), shn-1 (Cel)
- Grin1: implicated via orthology, IEA based on Grin1 (Mmu)
- Ahi1 (Abelson helper integration site 1): implicated via orthology, IEA based on AHI1 (Hsa)
- Mef2b: implicated via orthology, IEA based on mef-2 (Cel)
- Itga4: implicated via orthology, IEA based on ITGA4 (Hsa)
- Kdm5c: implicated via orthology, IEA based on Kdm5 (Dme)
- Kcnd3: implicated via orthology, IEA based on KCND3 (Hsa)
- Gabrb3 (gamma-aminobutyric acid type A receptor subunit beta 3): implicated via orthology, IEA based on Gabrb3 (Mmu)
- Lamc2: implicated via orthology, IEA based on LanB2 (Dme)
- Chd1: implicated via orthology, IEA based on Chd1 (Dme)
- Ihh: marker via orthology, IEA based on IHH (Hsa)
- Mbd5: implicated via orthology, IEA based on MBD5 (Hsa)
- Cntnap5bl1: implicated via orthology, IEA based on Nrx-IV (Dme)
- Nrxn1 (neurexin 1): implicated, IMP PMID:25420124; IMP (Nrxn1<em1>) PMID:25420124 | implicated via orthology, IEA based on NRXN1 (Hsa), Nrx-1 (Dme), Nrxn1 (Mmu), nrx-1 (Cel)
- Eif4b: marker via orthology, IEA based on EIF4B (Hsa)
- Arvcf: implicated via orthology, IEA based on p120ctn (Dme)
- Dscaml1: implicated via orthology, IEA based on Dscam1 (Dme)
- Vrk3: implicated via orthology, IEA based on Vrk3 (Mmu)
- Slc6a4: implicated via orthology, IEA based on Slc6a4 (Mmu)
- Tsc2: implicated, IMP PMID:20927644 | implicated via orthology, IEA based on Tsc2 (Mmu)
- Mbd6: implicated via orthology, IEA based on MBD6 (Hsa)
- Kmt5b: implicated via orthology, IEA based on Hmt4-20 (Dme)
- Cadps2: implicated via orthology, IEA based on Cadps2 (Mmu)
- Trpc1: implicated via orthology, IEA based on Trpγ (Dme)
- Chd6: implicated via orthology, IEA based on kis (Dme)
- Bcl11a: implicated via orthology, IEA based on BCL11A (Hsa)
- Ssbp4: implicated via orthology, IEA based on Ssdp (Dme)
- Taok2: implicated via orthology, IEA based on Tao (Dme)
- Slc9a7: implicated via orthology, IEA based on Nhe3 (Dme)
- Wdr75: implicated via orthology, IEA based on NAN1 (Sce)
- Ube3a: implicated via orthology, IEA based on Ube3a (Dme)
- Fxr2: implicated via orthology, IEA based on Fmr1 (Dme)
- Met: implicated via orthology, IEA based on Met (Mmu)
- Cntnap5b: implicated via orthology, IEA based on Nrx-IV (Dme)
- Pogz: implicated via orthology, IEA based on Pogz (Mmu), row (Dme)

Further genes annotated to more specific terms (85):
- Adsl (adenylosuccinate lyase)
- Aldoa (aldolase, fructose-bisphosphate A)
- Aldoart2 (aldolase 1 A, retrogene 2)
- Aldob (aldolase, fructose-bisphosphate B)
- Aldoc (aldolase, fructose-bisphosphate C)
- Ank2 (ankyrin 2)
- Asph (aspartate-beta-hydroxylase)
- Atxn2 (ataxin 2)
- Atxn2l (ataxin 2-like)
- C4b (complement C4B)
- Cacna1c (calcium voltage-gated channel subunit alpha1 C)
- Cacna1d (calcium voltage-gated channel subunit alpha1 D)
- Cacna1f (calcium voltage-gated channel subunit alpha1 F)
- Cacna1s (calcium voltage-gated channel subunit alpha1 S)
- Caprin1 (cell cycle associated protein 1)
- Ccl12 (C-C motif chemokine ligand 12)
- Ccl2 (C-C motif chemokine ligand 2)
- Cdipt (CDP-diacylglycerol--inositol 3-phosphatidyltransferase)
- Coro1a (coronin 1A)
- Coro1b (coronin 1B)
- Coro1c (coronin 1C)
- Coro6 (coronin 6)
- Dab1 (DAB adaptor protein 1)
- Disc1 (DISC1 scaffold protein)
- Doc2a (double C2 domain alpha)
- Doc2b (double C2 domain beta)
- Doc2g (double C2-like domains, gamma)
- Foxp1 (forkhead box P1)
- Gabra2 (gamma-aminobutyric acid type A receptor subunit alpha 2)
- Gabra4 (gamma-aminobutyric acid type A receptor subunit alpha 4)
- Gabra5 (gamma-aminobutyric acid type A receptor subunit alpha 5)
- Gabrb1 (gamma-aminobutyric acid type A receptor subunit beta1)
- Gabrb2 (gamma-aminobutyric acid type A receptor subunit beta 2)
- Gabrr2 (gamma-aminobutyric acid type A receptor subunit rho 2)
- Glo1 (glyoxalase 1)
- Grm8 (glutamate metabotropic receptor 8)
- Grn (granulin precursor)
- Gstm2 (glutathione S-transferase mu 2)
- Hras (HRas proto-oncogene, GTPase)
- Hrasl1 (HRas proto-oncogene, GTPase like 1)
- Hspd1 (heat shock protein family D (Hsp60) member 1)
- Hspd1l1 (heat shock protein family D (Hsp60) member 1 like 1)
- Il6 (interleukin 6)
- Jarid2 (jumonji and AT-rich interaction domain containing 2)
- Kcnq3 (potassium voltage-gated channel subfamily Q member 3)
- Kctd10 (potassium channel tetramerization domain containing 10)
- Kdm4c (lysine demethylase 4C)
- Kif3b (kinesin family member 3B)
- Kif3c (kinesin family member 3C)
- Kmt2e (lysine methyltransferase 2E)
- Lamb1 (laminin subunit beta 1)
- Mapk3 (mitogen activated protein kinase 3)
- Mecp2 (methyl CpG binding protein 2)
- Mtr (5-methyltetrahydrofolate-homocysteine methyltransferase)
- Nf1 (neurofibromin 1)
- Nova2 (NOVA alternative splicing regulator 2)
- Ntrk2 (neurotrophic receptor tyrosine kinase 2)
- Pax6 (paired box 6)
- Pecam1 (platelet and endothelial cell adhesion molecule 1)
- Pik3cg (phosphatidylinositol-4,5-bisphosphate 3-kinase, catalytic subunit gamma)
- Ppp4c (protein phosphatase 4, catalytic subunit)
- Ptchd1 (patched domain containing 1)
- Rapgef4 (Rap guanine nucleotide exchange factor 4)
- Reln (reelin)
- Rph3a (rabphilin 3A)
- Rpl10 (ribosomal protein L10)
- Rpl10-ps14 (ribosomal protein L10, pseudogene 14)
- Rpl10l (ribosomal protein L10 like)
- Rpp25 (ribonuclease P/MRP subunit p25)
- RT1-Db1 (RT1 class II, locus Db1)
- RT1-Db2 (RT1 class II, locus Db2)
- Setdb1 (SET domain bifurcated histone lysine methyltransferase 1)
- Tanc1 (tetratricopeptide repeat, ankyrin repeat and coiled-coil containing 1)
- Tanc2 (tetratricopeptide repeat, ankyrin repeat and coiled-coil containing 2)
- Tbx6 (T-box transcription factor 6)
- Tlcd3a (TLC domain containing 3A)
- Tlcd3b (TLC domain containing 3B)
- Tmlhe (trimethyllysine hydroxylase, epsilon)
- Tnf (tumor necrosis factor)
- Tnfaip1 (TNF alpha induced protein 1)
- Tufm (Tu translation elongation factor, mitochondrial)
- Vamp2 (vesicle-associated membrane protein 2)
- Vldlr (very low density lipoprotein receptor)
- Ypel3 (yippee-like 3)
- Ypel4 (yippee-like 4)
